# ammonium transmembrane transporter activity (GO:0008519)

Organism: Saccharomyces cerevisiae
Source: YeastEnrichr library GO Molecular Function 2018
Set type: genes annotated to a Gene Ontology molecular function

Genes (17):
ADY2, AMF1, ATO2, ATO3, ATR1, ATR2, DUR3, HNM1, MEP1, MEP2, MEP3, SAM3, TPO1, TPO2, TPO3, TPO4, UGA4
